sneeze reflex
Mus musculus, Gene Ontology annotations

A reflex process that expels air forcibly from the mouth and nose in an explosive, spasmodic involuntary action resulting chiefly from irritation of the nasal mucous membrane.

Identifier: GO:0160023
Synonyms: sternutation
Parent terms: is a reflex
Aspect: biological process
Evidence codes: IBA biological aspect of ancestor; IDA direct assay; IMP mutant phenotype

Genes annotated directly (3):
- Mrgprx1 (MAS-related GPR, member X1): involved in, IDA PMID:39243765
- Nmb (neuromedin B): involved in, IMP PMID:34133943; IBA
- Nmbr (neuromedin B receptor): involved in, IMP PMID:34133943
